# neutral amino acid transport

Organism: Homo sapiens
Source: Harmonizome dataset GO Biological Process Annotations 2025
Set type: biological process
Association: gene-biological process associations from curated gene annotations
Measurement: association by literature curation

The directed movement of neutral amino acids, amino acids with no net charge, into, out of or within a cell, or between cells, by means of some agent such as a transporter or pore. (Gene Ontology, GO_0015804)

Genes (37):
- CTNS (cystinosin, lysosomal cystine transporter)
- LLGL2 (LLGL scribble cell polarity complex component 2)
- SLC1A1 (solute carrier family 1 member 1)
- SLC1A4 (solute carrier family 1 member 4)
- SLC1A5 (solute carrier family 1 member 5)
- SLC32A1 (solute carrier family 32 member 1)
- SLC36A1 (solute carrier family 36 member 1)
- SLC36A2 (solute carrier family 36 member 2)
- SLC36A3 (solute carrier family 36 member 3)
- SLC36A4 (solute carrier family 36 member 4)
- SLC38A1 (solute carrier family 38 member 1)
- SLC38A2 (solute carrier family 38 member 2)
- SLC38A3 (solute carrier family 38 member 3)
- SLC38A4 (solute carrier family 38 member 4)
- SLC38A5 (solute carrier family 38 member 5)
- SLC38A6 (solute carrier family 38 member 6)
- SLC38A7 (solute carrier family 38 member 7)
- SLC38A9 (solute carrier family 38 member 9)
- SLC3A2 (solute carrier family 3 member 2)
- SLC43A1 (solute carrier family 43 member 1)
- SLC43A2 (solute carrier family 43 member 2)
- SLC6A14 (solute carrier family 6 member 14)
- SLC6A15 (solute carrier family 6 member 15)
- SLC6A17 (solute carrier family 6 member 17)
- SLC6A18 (solute carrier family 6 member 18)
- SLC6A19 (solute carrier family 6 member 19)
- SLC6A20 (solute carrier family 6 member 20)
- SLC6A6 (solute carrier family 6 member 6)
- SLC6A7 (solute carrier family 6 member 7)
- SLC6A9 (solute carrier family 6 member 9)
- SLC7A10 (solute carrier family 7 member 10)
- SLC7A11 (solute carrier family 7 member 11)
- SLC7A5 (solute carrier family 7 member 5)
- SLC7A6 (solute carrier family 7 member 6)
- SLC7A7 (solute carrier family 7 member 7)
- SLC7A8 (solute carrier family 7 member 8)
- SLC7A9 (solute carrier family 7 member 9)

Link: http://amigo.geneontology.org/amigo/term/GO:0015804
